Transcription factor: Sox3 (SRY (sex determining region Y)-box 3) (part 2 of 2)
Species: Mus musculus
Database: TFLink, small- and large-scale evidence

Targets, continued:
Mthfsd, Mtif2, Mtln, Mtmr12, Mtmr14, Mtmr6, Mtmr9, Mtnd1, Mtnd2, Mtnd5, Mtnd6, Mtnr1a, Mto1, Mtpap, Mtrex, Mtss1, Mtss2, Mttp, Mtus1, Mtx1, Muc1, Muc3a, Mus81, Mvb12a, Mvd,
Mvk, Mxd1, Mxi1, Myb, Mybbp1a, Mybpc1, Myc, Mycl, Mycn, Mydgf, Myg1, Myh14, Myh7, Myl12b, Myl6b, Mylk, Mynn, Myo10, Myo5b, Myo9b, Myocd, Myorg, Mypop, Myt1, Mzf1,
N4bp2, N4bp2l2, Naa12, Naa16, Naa40, Naa60, Naaladl2, Nabp1, Nabp2, Nadk, Nadsyn1, Naf1, Nagk, Nampt, Napepld, Narf, Nars2, Nat10, Nat8l, Nat9, Natd1, Nav1, Nav2, Nbas, Nbeal2,
Nbr1, Ncald, Ncam1, Ncapd2, Ncapg, Ncaph, Ncbp1, Ncdn, Nceh1, Nck2, Nckap5, Ncoa2, Ncoa5, Ncoa7, Ncor2, Ncs1, Ndc1, Ndel1, Ndrg1, Ndrg3, Ndst4, Ndufa11, Ndufa13, Ndufa6, Ndufaf7,
Ndufb10, Ndufb3, Ndufb5, Ndufc1, Ndufs2, Ndufs3, Ndufs5, Ndufs6, Ndufs7, Ndufs8, Ndufv1, Nedd4, Nedd8, Nedd9, Nefl, Neil1, Nek1, Nek2, Nelfa, Nes, Neurl2, Neurod1, Neurog1, Neurog3, Nf1,
Nf2, Nfam1, Nfat5, Nfatc2, Nfatc2ip, Nfe2l1, Nfe2l2, Nfia, Nfkb1, Nfkbib, Nfx1, Nfya, Nfyc, Ngdn, Ngrn, Nherf1, Nhlrc1, Nhlrc3, Nhsl1, Nicn1, Nicol1, Nif3l1, Nim1k, Ninl, Nipsnap1,
Nkiras2, Nktr, Nmbr, Nme1, Nme2, Nme4, Nme5, Nme7, Nmnat2, Nmral1, Nmt1, Nmur2, Nnt, Noa1, Noazfp, Nol4, Nol6, Nolc1, Nomo1, Nono, Nop10, Nop14, Nop2, Nop58, Nopchap1,
Nosip, Notch1, Npat, Npc2, Npdc1, Nphp3, Npm1, Nptxr, Npy1r, Nqo1, Nr1d1, Nr1h3, Nr2c1, Nr2c2, Nr2c2ap, Nr2f1, Nr2f6, Nr3c2, Nr4a2, Nr4a3, Nradd, Nrarp, Nras, Nrbp1, Nrdc,
Nrde2, Nrep, Nrip1, Nrxn1, Nrxn2, Nrxn3, Nsfl1c, Nsmce3, Nsmce4a, Nsmf, Nsun2, Nsun4, Nsun6, Nt5c3, Ntan1, Ntmt1, Ntn1, Ntrk2, Nuak1, Nuak2, Nubp1, Nudcd1, Nudcd2, Nudcd3, Nudt1,
Nudt13, Nudt5, Nudt9, Nuf2, Nufip1, Nufip2, Numa1, Numb, Nup153, Nup205, Nup37, Nup50, Nup54, Nup85, Nupr2, Nusap1, Nvl, Nxf1, Nxpe3, Nxph1, Oacyl, Oard1, Oasl1, Oaz1, Oaz2,
Ociad1, Odad3, Odad4, Odf2, Oga, Ogfod2, Ogfr, Ogt, Oip5, Olfml2b, Olfml3, Olig3, Opa1, Opn1mw, Opn3, Oprl1, Optn, Or10ak8, Or13a27, Or2t43, Or2t47, Or4d11, Or52ab7, Or52n2, Or6b3,
Orai1, Orai2, Orai3, Orc4, Ormdl1, Os9, Osbp, Osbp2, Osbpl10, Osbpl7, Osbpl9, Oscp1, Oser1, Osgep, Ostm1, Otub1, Otub2, Otud1, Otud4, Otud6b, Otulin, Otulinl, Otx1, Ovca2, Oxnad1,
Oxr1, P2rx3, P2rx4, P2rx6, P2ry12, P2ry13, P3h1, P3h2, P4hb, Pa2g4, Pabpc1, Pabpc4, Pabpn1, Pacc1, Pacrg, Pacrgl, Pacsin3, Paf1, Pafah1b3, Pafah2, Paics, Paip2, Paip2b, Pak1ip1, Pak2,
Pakap, Palld, Pam, Pan3, Pank2, Pank3, Papln, Papolg, Pappa2, Parp11, Parp8, Parpbp, Pars2, Parva, Pask, Pate2, Patj, Patl1, Patz1, Pax5, Pax6, Pax8, Paxbp1, Paxip1, Paxx,
Pbld1, Pbld2, Pbrm1, Pbx3, Pbx4, Pcbp1, Pcbp2, Pcbp3, Pcbp4, Pcca, Pcdh1, Pcdh15, Pcdh18, Pcdh19, Pcdh8, Pcdhga7, Pcdhgc4, Pced1a, Pcgf1, Pcgf2, Pcgf5, Pcmt1, Pcmtd1, Pcna, Pcnx4,
Pcolce, Pcsk4, Pcsk7, Pcx, Pcyox1, Pcyt1a, Pcyt1b, Pdcd10, Pdcd6, Pdcl3, Pde11a, Pde12, Pde4b, Pde4d, Pde7a, Pde8a, Pdgfra, Pdia3, Pdia4, Pdik1l, Pdk2, Pdlim5, Pdp1, Pdp2, Pds5a,
Pdss1, Pdss2, Pdxp, Pdzd2, Pdzd7, Pdzd8, Pdzrn3, Peak1, Peg10, Peli1, Pelo, Pelp1, Pemt, Per1, Per2, Pes1, Pet100, Pex1, Pex11g, Pex12, Pex13, Pex3, Pex7, Pfas, Pfkfb1,
Pfkfb2, Pfkm, Pfn2, Pgam1, Pgap2, Pgghg, Pgk1, Pgls, Pgm2, Pgp, Pgrmc2, Phactr1, Phactr3, Phactr4, Phb1, Phb2, Phc3, Pheta1, Phf12, Phf14, Phf21a, Phf21b, Phf5a, Phf7, Phip,
Phlda1, Phldb1, Phldb2, Phlpp1, Phospho2, Phox2b, Phpt1, Phrf1, Phyh, Piezo1, Piezo2, Pigf, Pigk, Pign, Pigt, Pigw, Pigyl, Pigz, Pik3c2a, Pik3ca, Pik3cb, Pik3r2, Pik3r3, Pik3r4, Pim3,
Pin1, Pin4, Pip4k2a, Pip4p1, Pip4p2, Pip5k1a, Pipox, Pitpnc1, Pitpnm3, Pitrm1, Pitx3, Pja2, Pkd2l1, Pkd2l2, Pkdcc, Pkhd1, Pkia, Pkib, Pkm, Pkn1, Pknox1, Pkp4, Pla2g2c, Pla2g6, Pla2r1,
Plcb4, Plcd4, Plcg1, Plch1, Plcxd1, Plcxd3, Pld1, Plekha4, Plekha6, Plekha7, Plekhb1, Plekhd1, Plekhf2, Plekhg2, Plekhh2, Plekhh3, Plekhj1, Plekhm3, Plekho1, Plin3, Plk3, Plod3, Plppr2, Plppr3, Plscr1,
Plscr3, Pltp, Plxna1, Plxnb1, Pm20d1, Pmpca, Pms1, Pms2, Pnisr, Pnma1, Pnma8a, Pnma8b, Pnn, Pnpla6, Pnpla8, Pnrc1, Pnrc2, Poc5, Podxl, Podxl2, Pofut1, Pofut2, Poglut2, Pogz, Polb,
Pold3, Poldip3, Pole3, Polg, Polk, Poln, Polr1b, Polr1c, Polr2a, Polr2b, Polr2f, Polr2i, Polr2j, Polr2l, Polr2m, Polr3b, Polr3e, Polr3f, Polr3h, Polr3k, Pomgnt1, Pon3, Pop1, Pop7, Por,
Porcn, Pou2f1, Pou3f2, Pou3f3, Pou5f1, Ppan, Ppat, Ppcs, Ppdpf, Ppib, Ppid, Ppie, Ppif, Ppig, Ppil3, Ppil4, Ppil6, Ppip5k1, Ppip5k2, Ppm1a, Ppm1b, Ppm1d, Ppm1j, Ppm1l, Ppox,
Ppp1cc, Ppp1r13b, Ppp1r13l, Ppp1r14c, Ppp1r15b, Ppp1r16b, Ppp1r18, Ppp1r21, Ppp1r3c, Ppp1r42, Ppp1r7, Ppp1r8, Ppp1r9a, Ppp2r1a, Ppp2r2a, Ppp2r5a, Ppp2r5b, Ppp2r5e, Ppp4r1, Ppp4r3a, Ppp4r3b, Ppp6r1, Ppp6r3, Pprc1, Prag1,
Prcc, Prcp, Prdm13, Prdm2, Prdm4, Prdm8, Prdm9, Prdx2, Prdx5, Preb, Prelid2, Prelid3a, Prepl, Prex2, Prim2, Prima1, Primpol, Prkacb, Prkar1a, Prkar1b, Prkar2a, Prkar2b, Prkce, Prkcsh, Prkd2,
Prkn, Prkrip1, Prmt5, Prmt8, Prmt9, Proser1, Proser3, Prox1, Prpf3, Prpf38b, Prpf6, Prpsap1, Prr14, Prr5, Prr5l, Prrc2b, Prrg2, Prss32, Prss51, Prss55, Prtn3, Prune1, Prxl2a, Prxl2b, Psap,
Psat1, Psd, Psg16, Psip1, Psma1, Psma5, Psma7, Psmb11, Psmb2, Psmb5, Psmc3, Psmc4, Psmc5, Psmd1, Psmd13, Psmd14, Psmd2, Psmd3, Psmd5, Psmd8, Psme1, Psme2, Psme3, Pspc1, Psph,
Ptbp1, Ptcd1, Ptch1, Ptch2, Ptdss2, Pten, Ptf1a, Ptger2, Ptger4, Ptges2, Ptges3, Ptgr2, Ptgs1, Ptk7, Ptma, Ptms, Ptov1, Ptp4a1, Ptp4a3, Ptpa, Ptpn13, Ptpn6, Ptpn9, Ptpre, Ptprf,
Ptprg, Ptprk, Ptpru, Ptprz1, Ptrh1, Ptrhd1, Pts, Pum3, Purg, Pus10, Pus7l, Pusl1, Pwwp2a, Pxmp4, Pxylp1, Pygb, Pygo2, Pyroxd1, Qrich1, Qtgal, Qtrt1, Qtrt2, Rab11a, Rab11fip3, Rab11fip4,
Rab13, Rab14, Rab21, Rab23, Rab28, Rab30, Rab33b, Rab34, Rab36, Rab3a, Rab3gap2, Rab3il1, Rab40b, Rab40c, Rab5c, Rab6b, Rab8a, Rabgap1, Rabgap1l, Rabggtb, Rabl3, Rad1, Rad21, Rad23b, Rad50,
Rad51, Rad51b, Rad52, Rad54l, Radil, Rag1, Rai1, Ralgapa2, Ralgps2, Ramac, Ran, Ranbp1, Ranbp10, Ranbp17, Ranbp2, Ranbp3, Rangap1, Rap1b, Rap2a, Rapgef1, Rapgef2, Rapgef6, Rapgefl1, Rarb, Rarg,
Rasal2, Rasal3, Rasgef1b, Rasgrp2, Rasl10b, Rassf2, Rassf7, Rassf8, Raver1, Rbak, Rbbp5, Rbbp6, Rbbp9, Rbl1, Rbl2, Rbm12, Rbm14, Rbm15, Rbm17, Rbm18, Rbm20, Rbm25, Rbm26, Rbm33, Rbm38,
Rbm39, Rbm4, Rbm42, Rbm48, Rbm4b, Rbm5, Rbm6, Rbm7, Rbms2, Rbmx, Rbpj, Rbpms, Rc3h2, Rcan2, Rcbtb1, Rcbtb2, Rcc1, Rcc1l, Rcc2, Rccd1, Rchy1, Rcor1, Rcor2, Rdh10, Rdh11,
Rdh13, Rdh5, Reep2, Reep4, Reep6, Relch, Rer1, Rerg, Retreg3, Rex1bd, Rexo4, Rfc1, Rfc3, Rfc4, Rfc5, Rfesd, Rfx1, Rfx4, Rfx5, Rfx7, Rfxank, Rfxap, Rgs13, Rgs22, Rgs3,
Rhbdl1, Rhoa, Rhobtb1, Rhog, Rhoq, Rhot2, Rhpn1, Rhpn2, Ribc1, Ric8a, Ric8b, Rida, Rif1, Rimklb, Rims1, Rin2, Riok2, Riok3, Ripor2, Rita1, Rlf, Rlim, Rmdn3, Rmi1, Rnase1,
Rnaseh1, Rnaseh2a, Rnaseh2c, Rnasel, Rnd3, Rnf10, Rnf103, Rnf114, Rnf121, Rnf138, Rnf139, Rnf14, Rnf141, Rnf145, Rnf157, Rnf182, Rnf187, Rnf212, Rnf216, Rnf220, Rnf24, Rnf25, Rnf31, Rnf38, Rnf4,
Rnf41, Rnf44, Rnf7, Rnft2, Rnh1, Rnpc3, Ropn1l, Ror2, Rpa1, Rpa3, Rpap2, Rpf2, Rpgrip1l, Rph3a, Rpia, Rpl10, Rpl11, Rpl13, Rpl13a, Rpl18, Rpl18a, Rpl22l1, Rpl23a, Rpl26, Rpl27,
Rpl27a, Rpl29, Rpl3, Rpl30, Rpl41, Rpl5, Rpl7, Rpl7a, Rplp0, Rplp2, Rpn2, Rpp14, Rpp30, Rprd2, Rps12, Rps15, Rps16, Rps17, Rps19, Rps19bp1, Rps2, Rps21, Rps23rg1, Rps25, Rps26,
Rps27, Rps27a, Rps3, Rps5, Rps6ka2, Rps6ka3, Rps6ka5, Rps6kb1, Rps7, Rps9, Rptor, Rpusd1, Rpusd2, Rraga, Rragb, Rras, Rrbp1, Rrh, Rrm1, Rrm2, Rrp15, Rrp1b, Rrp36, Rrp8, Rsad1,
Rsbn1, Rsf1, Rsl1, Rsl1d1, Rsph1, Rsrc1, Rsrp1, Rtel1, Rtkn, Rtl6, Rtn4, Rtraf, Rubcnl, Rufy3, Rundc3a, Rundc3b, Runx1t1, Rusc1, Rusf1, Rxfp2, Rxra, Rxylt1, Ryk, Ryr2, Ryr3,
Sac3d1, Sacm1l, Sae1, Safb, Safb2, Sall4, Samd10, Samd13, Samd14, Sapcd2, Saraf, Sarm1, Sart3, Sash1, Sass6, Satb1, Sav1, Saxo4, Saxo6, Sbds, Sbk1, Sbk3, Sc5d, Scaf1, Scaf8,
Scamp2, Scamp3, Scamp4, Scamp5, Scarb1, Sccpdh, Scd1, Scd2, Scg5, Schip1, Sclt1, Scmh1, Scml4, Scn1a, Scn5a, Scnm1, Sco2, Scoc, Scrib, Scrn1, Scrn2, Scrt2, Scube1, Sdc1, Sdcbp,
Sdccag8, Sde2, Sdha, Sdhaf3, Sdhc, Sdhd, Sdk1, Sec11a, Sec14l5, Sec16a, Sec22a, Sec23b, Sec31a, Sec61a1, Sec61b, Sec61g, Seh1l, Selenof, Selenoh, Selenoi, Selenok, Selenop, Sema3a, Sema3b, Sema3c,
Sema3d, Sema4c, Sema6a, Sema6c, Senp1, Septin11, Septin2, Septin7, Septin9, Serhl, Serinc3, Serp1, Serpinb8, Serpini1, Sertad2, Sertad4, Set, Setd2, Setd7, Sf1, Sf3a2, Sf3a3, Sf3b1, Sf3b2, Sfi1,
Sfpq, Sfrp2, Sfswap, Sft2d1, Sfxn3, Sfxn5, Sgcb, Sgce, Sgf29, Sgip1, Sgo1, Sgo2, Sgpl1, Sgpp1, Sgsm2, Sh2b1, Sh2b2, Sh2d1a, Sh3bgrl2, Sh3bp1, Sh3bp5, Sh3bp5l, Sh3d19, Sh3gl3, Sh3glb2,
Sh3pxd2a, Shank1, Shank3, Sharpin, Shb, Shc1, Shc4, Shd, Shf, Shisa7, Shkbp1, Shld1, Shmt1, Shoc2, Shox2, Shroom2, Shroom3, Shroom4, Sik3, Sil1, Sinhcaf, Sipa1l1, Siral2, Sirt2, Sirt3,
Sirt6, Sirt7, Siva1, Six1, Six2, Six6, Skap2, Ski, Skic3, Skic8, Slain2, Slc10a7, Slc12a8, Slc12a9, Slc15a3, Slc15a4, Slc16a13, Slc19a2, Slc1a1, Slc1a4, Slc1a5, Slc20a1, Slc22a15, Slc22a21, Slc22a6,
Slc25a10, Slc25a12, Slc25a17, Slc25a19, Slc25a22, Slc25a23, Slc25a25, Slc25a27, Slc25a28, Slc25a29, Slc25a36, Slc25a39, Slc25a4, Slc25a44, Slc25a46, Slc25a53, Slc26a6, Slc27a2, Slc27a3, Slc27a6, Slc29a2, Slc2a13, Slc2a3, Slc2a8, Slc30a6,
Slc33a1, Slc35a3, Slc35b1, Slc35b3, Slc35b4, Slc35e1, Slc35e2, Slc35f2, Slc35f4, Slc35f5, Slc36a4, Slc37a3, Slc38a12, Slc38a9, Slc39a14, Slc39a3, Slc39a8, Slc39a9, Slc3a2, Slc41a1, Slc43a2, Slc46a1, Slc49a4, Slc4a2, Slc5a6,
Slc60a2c, Slc66a2, Slc68a1, Slc68a2, Slc6a13, Slc6a6, Slc72a1, Slc7a5, Slc7a7, Slc9a8, Slco1a5, Slco4a1, Slco5a1, Slfn4, Slirp, Slk, Slmap, Sltm, Slu7, Slx1b, Slx4ip, Smad3, Smad4, Smad6, Smad7,
Smap2, Smarcad1, Smarcal1, Smarcc1, Smarcd2, Smarce1, Smc1a, Smc3, Smc6, Smchd1, Smcr8, Smdt1, Smg7, Smg9, Smim11, Smim13, Smim19, Smim43, Smim5, Smim7, Smndc1, Smo, Smpd2, Smpd3, Smu1,
Smurf1, Smyd2, Smyd3, Smyd4, Snapc1, Snapc3, Snrnp200, Snrnp25, Snrnp35, Snrpa, Snrpb, Snrpb2, Snrpd1, Snrpd3, Snrpe, Snrpf, Snrpg, Sntb2, Sntg2, Sntn, Snupn, Snw1, Snx1, Snx10, Snx14,
Snx15, Snx17, Snx5, Soat1, Socs5, Sod1, Sod2, Sod3, Son, Sorbs2, Sos1, Sos2, Sox1, Sox11, Sox12, Sox21, Sox30, Sox6, Sp4, Sp5, Sp6, Sp7, Spaca6, Spag4, Spag9,
Spart, Spast, Spata24, Spata31e2, Spata45, Spata6l, Spata7, Spc24, Spcs2, Spdye4b, Specc1, Specc1l, Speer4e2, Spg11, Sphk2, Sphkap, Spin4, Spindoc, Spink1, Spink10, Spire2, Spns1, Spock2, Spock3, Spon1,
Spon2, Spout1, Spp1, Sppl2b, Spred1, Spred2, Spred3, Spring1, Spry2, Spry4, Spryd3, Spsb4, Sptbn1, Spty2d1, Spx, Spz1, Srcap, Srcin1, Srd5a1, Srd5a3, Srebf2, Srek1ip1, Srf, Srgap1, Srgap3,
Srp68, Srpra, Srrd, Srrm1, Srrm2, Srrm4, Srrt, Srsf10, Srsf11, Srsf12, Srsf4, Srsf6, Srsf7, Srxn1, Ss18l2, Ssbp2, Ssbp3, Ssna1, Sspo, Ssr3, Ssrp1, St18, St3gal2, St3gal3, St7,
St7l, St8sia1, St8sia3, Stag1, Stag3, Stambp, Stard3nl, Stard4, Stard5, Stard6, Stat3, Stat6, Stau1, Stau2, Stk11ip, Stk25, Stk32b, Stk32c, Stk36, Stk39, Stk40, Stmn1, Stom, Stoml2, Ston1,
Ston2, Stra6, Strada, Stradb, Strip1, Strn3, Stt3a, Stt3b, Stub1, Stx18, Stxbp4, Stxbp6, Styxl1, Sucla2, Suco, Sufu, Sugct, Sugp2, Sugt1, Sulf1, Sulf2, Sumf2, Sumo1, Sumo2, Sun2,
Suox, Supt5, Supv3l1, Surf6, Susd1, Suv39h1, Suv39h2, Svop, Swap70, Swsap1, Swt1, Syn3, Syncrip, Syne2, Syne3, Sypl1, Sys1, Syt5, Syt7, Szrd1, Taar2, Tacc3, Taco1, Taf1, Taf15,
Taf4, Taf5, Taf6l, Taf7, Tafa1, Tagln2, Tagln3, Tal1, Tal2, Tamm41, Tanc1, Tank, Taok2, Tars1, Tbata, Tbc1d1, Tbc1d10b, Tbc1d13, Tbc1d14, Tbc1d15, Tbc1d16, Tbc1d19, Tbc1d25, Tbc1d2b, Tbc1d31,
Tbc1d32, Tbcd, Tbce, Tbcel, Tbk1, Tbl3, Tbp, Tbpl1, Tbrg4, Tc2n, Tcaf1, Tcaim, Tcea1, Tceal3, Tceal8, Tceanc2, Tcerg1, Tcf12, Tcf4, Tcf7l2, Tcim, Tcp1, Tcp11l1, Tcp11l2, Tcta,
Tctn3, Tdg, Tdp2, Tdrp, Tead2, Tecr, Tecrl, Tedc2, Tef, Tenm2, Tenm4, Tent4a, Tent5b, Tep1, Tepsin, Tesk1, Tesk2, Tet1, Tex26, Tex52, Tfap4, Tfb1m, Tg, Tgds, Tgfa,
Tgfbr3, Tgfbrap1, Tgif2, Tha1, Thada, Thap1, Thap12, Thbs3, Them7, Thg1l, Thoc1, Thop1, Thra, Thumpd3, Thyn1, Tia1, Tial1, Tigd5, Timcc, Timm10, Timm13, Timm17a, Timm21, Timm22, Timm29,
Timm8b, Timp2, Timp4, Tiparp, Tiprl, Tirap, Tjp2, Tlcd2, Tle1, Tle3, Tle4, Tln1, Tlx3, Tm4sf1, Tm6sf1, Tm7sf2, Tm9sf4, Tma16, Tma7, Tmbim6, Tmc6, Tmcc1, Tmcc2, Tmcc3, Tmco5b,
Tmed1, Tmed10, Tmed2, Tmed4, Tmed5, Tmed9, Tmeff1, Tmeff2, Tmem101, Tmem107, Tmem109, Tmem11, Tmem115, Tmem116, Tmem123, Tmem126a, Tmem129, Tmem132a, Tmem135, Tmem140, Tmem144, Tmem147, Tmem14a, Tmem150c, Tmem154,
Tmem161a, Tmem161b, Tmem163, Tmem167b, Tmem170b, Tmem177, Tmem179b, Tmem183a, Tmem184c, Tmem191, Tmem196, Tmem200c, Tmem218, Tmem219, Tmem223, Tmem231, Tmem237, Tmem240, Tmem243, Tmem258, Tmem266, Tmem270, Tmem38a, Tmem39a, Tmem40,
Tmem41a, Tmem41b, Tmem42, Tmem43, Tmem44, Tmem53, Tmem59, Tmem60, Tmem63a, Tmem80, Tmem87b, Tmem9, Tmem94, Tmem97, Tmem98, Tmod2, Tmod3, Tmprss11d, Tmprss5, Tmprss7, Tmsb4x, Tmt1a, Tmtc2, Tmtc4, Tmub2,
Tmx4, Tnfaip3, Tnfrsf14, Tnfrsf19, Tnfrsf21, Tnks, Tnnt2, Tnpo1, Tnpo3, Tnrc18, Tnrc6b, Tomm40, Tomm40l, Tomm7, Top1, Top2b, Top3a, Top3b, Topbp1, Topors, Tor1a, Tor1aip1, Tor1aip2, Tor1b, Tox2,
Tpbg, Tpd52, Tpgs1, Tpk1, Tpm3, Tpp2, Tppp3, Tpra1, Tprg1l, Tprn, Tpsg1, Tpst1, Tpt1, Tpx2, Tra2a, Tra2b, Trabd, Traf1, Traf4, Traf6, Traf7, Trafd1, Trak2, Trap1, Trappc10,
Trappc13, Trappc2b, Trappc2l, Trappc3, Trappc6a, Trappc8, Trbv16, Trem3, Trex1, Trhr, Triap1, Trim11, Trim17, Trim2, Trim23, Trim28, Trim32, Trim35, Trim44, Trim46, Trim71, Trip11, Trip12, Trip13, Trip4,
Trip6, Trir, Trmt10a, Trmt10c, Trmt112, Trmt13, Trmt1l, Trmt2a, Trmt44, Trmt5, Trmt61a, Trp53bp1, Trp53bp2, Trp53inp1, Trp53inp2, Trp53rka, Trp53rkb, Trpm1, Trpm3, Trpm8, Trps1, Trrap, Tsacc, Tsc1, Tsen34,
Tsga10, Tshr, Tsku, Tsnaxip1, Tspan13, Tspan15, Tspan18, Tspan4, Tspo2, Tspyl1, Tspyl4, Tsr1, Tssc4, Tst, Tstd3, Ttbk2, Ttc1, Ttc16, Ttc21a, Ttc39d, Ttc41, Ttc8, Ttc9, Tti2, Ttk,
Ttl, Ttll10, Ttll11, Ttll12, Ttll13, Ttll3, Ttll4, Ttll7, Ttll8, Tub, Tuba1a, Tuba1b, Tubb2b, Tubb3, Tubb4b, Tubb5, Tubd1, Tube1, Tubg1, Tubgcp2, Tubgcp6, Tufm, Tulp4, Tut1, Tut7,
Twf1, Twnk, Txlnb, Txndc11, Txndc12, Txndc15, Txndc17, Txndc9, Txnip, Txnl1, Txnl4a, Txnl4b, Txnrd1, Tyro3, Tyw1, Tyw5, Tzmp1, U2af1, U2af2, Uba3, Ubald1, Ubald2, Ubap1, Ubap2, Ubap2l,
Ubb, Ubc, Ube2c, Ube2d3, Ube2e1, Ube2e2, Ube2f, Ube2g1, Ube2m, Ube2n, Ube2q1, Ube2r2, Ube2t, Ube2u, Ube3c, Ubl3, Ubl5, Ubn2, Ubqln2, Ubqln4, Ubr4, Ubxn7, Uckl1, Uevld, Ufl1,
Ufsp2, Uhrf1, Uhrf2, Ulk4, Umad1, Unc13b, Unc13d, Unc5b, Unc79, Ung, Upf1, Upf3a, Upf3b, Uqcc1, Uqcc2, Uqcc4, Uqcc6, Uqcrfs1, Uqcrh, Urgcp, Urm1, Urod, Usb1, Usf1, Usf3,
Uso1, Usp1, Usp16, Usp19, Usp2, Usp20, Usp21, Usp22, Usp28, Usp31, Usp32, Usp36, Usp37, Usp4, Usp43, Usp45, Usp46, Usp48, Usp49, Usp5, Usp53, Usp6nl, Usp9x, Uspl1, Utp11,
Utp15, Utp18, Utp3, Uvrag, Uvssa, Uxs1, Vamp1, Vangl2, Vapa, Vapb, Vash2, Vav2, Vax1, Vcan, Vcf2, Vcp, Vcpip1, Vcpkmt, Vdac1, Vdac3, Vegfa, Vezt, Vgf, Vgll3, Vgll4,
Vil1, Vim, Vipas39, Vkorc1, Vkorc1l1, Vma21, Vma22, Vmac, Vpreb1a, Vps11, Vps16, Vps26b, Vps28, Vps33a, Vps35l, Vps37a, Vps45, Vps51, Vps72, Vrk1, Vta1, Vwa3b, Wasf1, Wasf2, Washc3,
Washc4, Wbp1, Wbp1l, Wbp2, Wdfy1, Wdfy2, Wdhd1, Wdpcp, Wdr11, Wdr18, Wdr19, Wdr43, Wdr45b, Wdr59, Wdr6, Wdr73, Wdr74, Wdr77, Wdr89, Wdr90, Wdr91, Wee1, Wfikkn1, Wipf2, Wipi2,
Wnk1, Wnt5a, Wnt7a, Wrap53, Wrap73, Wrn, Wsb1, Wtap, Wtip, Wwtr1, Xab2, Xbp1, Xndc1, Xntrpc, Xpa, Xpo1, Xpo4, Xpo6, Xpo7, Xrcc2, Xrcc5, Xrcc6, Xrra1, Xylt1, Yars2,
Ydjc, Yes1, Yif1a, Yif1b, Yipf2, Yipf3, Yjefn3, Yju2, Ylpm1, Yme1l1, Ypel1, Ypel4, Ypel5, Ythdc1, Ythdf2, Ywhae, Ywhag, Ywhaq, Ywhaz, Zan, Zbbx, Zbed4, Zbed6, Zbtb11, Zbtb17,
Zbtb2, Zbtb20, Zbtb24, Zbtb26, Zbtb37, Zbtb38, Zbtb40, Zbtb42, Zbtb45, Zbtb46, Zbtb5, Zbtb6, Zbtb7b, Zc3h11a, Zc3h15, Zc3h18, Zc3h6, Zc3h8, Zc3hc1, Zc4h2, Zcchc14, Zcchc18, Zcchc2, Zcchc4, Zcchc7,
Zcchc8, Zcchc9, Zdbf2, Zdhhc12, Zdhhc14, Zdhhc17, Zdhhc19, Zdhhc20, Zdhhc5, Zdhhc9, Zeb2, Zer1, Zfand2a, Zfand3, Zfand5, Zfas1, Zfhx2, Zfp1006, Zfp1008, Zfp105, Zfp113, Zfp12, Zfp128, Zfp142, Zfp143,
Zfp146, Zfp148, Zfp157, Zfp160, Zfp180, Zfp184, Zfp189, Zfp219, Zfp229, Zfp239, Zfp24, Zfp27, Zfp273, Zfp277, Zfp28, Zfp292, Zfp322a, Zfp324, Zfp334, Zfp354b, Zfp367, Zfp369, Zfp36l1, Zfp382, Zfp397,
Zfp408, Zfp41, Zfp422, Zfp423, Zfp428, Zfp444, Zfp446, Zfp46, Zfp474, Zfp503, Zfp51, Zfp512, Zfp512b, Zfp513, Zfp516, Zfp521, Zfp524, Zfp532, Zfp536, Zfp54, Zfp553, Zfp560, Zfp566, Zfp574, Zfp579,
Zfp58, Zfp580, Zfp597, Zfp598, Zfp60, Zfp606, Zfp607b, Zfp608, Zfp617, Zfp619, Zfp62, Zfp622, Zfp623, Zfp628, Zfp629, Zfp637, Zfp638, Zfp644, Zfp646, Zfp652, Zfp658, Zfp661, Zfp663, Zfp667, Zfp668,
Zfp672, Zfp68, Zfp687, Zfp689, Zfp696, Zfp697, Zfp7, Zfp706, Zfp708, Zfp710, Zfp712, Zfp719, Zfp747, Zfp748, Zfp760, Zfp763, Zfp764l1, Zfp768, Zfp770, Zfp788, Zfp790, Zfp791, Zfp799, Zfp810, Zfp811,
Zfp82, Zfp825, Zfp827, Zfp830, Zfp839, Zfp846, Zfp866, Zfp868, Zfp87, Zfp882, Zfp90, Zfp938, Zfp940, Zfp945, Zfp948, Zfp959, Zfp960, Zfp961, Zfp963, Zfp972, Zfp975, Zfpl1, Zfpm1, Zfyve1, Zfyve16,
Zfyve26, Zfyve28, Zfyve9, Zhx2, Zic1, Zik1, Zkscan1, Zkscan2, Zkscan5, Zmat2, Zmat4, Zmiz2, Zmpste24, Zmym2, Zmym4, Zmym6, Zmynd12, Zmynd8, Znfx1, Zng1, Znhit1, Znrd2, Znrf1, Znrf2, Zranb1,
Zranb2, Zscan12, Zscan2, Zscan22, Zscan26, Zswim1, Zswim4, Zswim5, Zswim6, Zswim8, Zswim9, Zzef1
